Organism: Canis lupus familiaris
Source: Gene Ontology annotations
Aspect: biological process
Evidence codes: IEA electronic annotation

Genes annotated directly: involved in, IEA (7):
- PKD2 (polycystin 2, transient receptor potential cation channel)
- FOXB1 (forkhead box B1)
- SOX12 (SRY-box transcription factor 12)
- LHX1 (LIM homeobox 1)
- SOX4 (SRY-box transcription factor 4)
- SOX11 (SRY-box transcription factor 11)
- ZPR1 (ZPR1 zinc finger)

Further genes annotated to more specific terms (12):
- DCTN1 (dynactin subunit 1)
- ASCL1 (achaete-scute family bHLH transcription factor 1)
- LRP8 (LDL receptor related protein 8)
- DBX1 (developing brain homeobox 1)
- LHX5 (LIM homeobox 5)
- MNX1 (motor neuron and pancreas homeobox 1)
- DLL4 (delta like canonical Notch ligand 4)
- DRAXIN (dorsal inhibitory axon guidance protein)
- CHRD (chordin)
- SMO (smoothened, frizzled class receptor)
- TBX20 (T-box transcription factor 20)
- GDNF (glial cell derived neurotrophic factor)

GO term: spinal cord development
The process whose specific outcome is the progression of the spinal cord over time, from its formation to the mature structure. The spinal cord primarily conducts sensory and motor nerve impulses between the brain and the peripheral nervous tissues.
Identifier: GO:0021510
Parent terms: is a animal gross anatomical part developmental process; part of central nervous system development
Child terms with annotated genes: spinal cord patterning (4); cell differentiation in spinal cord (8); dorsal spinal cord development (4); ventral spinal cord development (7)
